GO term: negative regulation of ERAD pathway
Species: Sus scrofa
Database: Gene Ontology annotations
Description: Any process that stops, prevents or reduces the frequency, rate or extent of ERAD pathway.
Identifier: GO:1904293
Synonyms: down regulation of endoplasmic reticulum-associated degradation; down regulation of ERAD pathway; down-regulation of endoplasmic reticulum-associated degradation; down-regulation of ERAD pathway; downregulation of endoplasmic reticulum-associated degradation; downregulation of ERAD pathway
Parent terms: is a negative regulation of proteasomal protein catabolic process; is a negative regulation of response to endoplasmic reticulum stress; is a regulation of ERAD pathway
Regulates: negatively regulates ERAD pathway
Aspect: biological process
Evidence codes: IBA biological aspect of ancestor; IEA electronic annotation

Genes annotated directly (4):
- AQP11 (aquaporin 11): involved in, IEA
- SVIP (small VCP interacting protein): involved in, IBA; IEA
- USP14 (ubiquitin specific peptidase 14): involved in, IBA
- USP25 (ubiquitin specific peptidase 25): involved in, IEA
